Organism: Homo sapiens
Source: Enrichr library Descartes Cell Types and Tissue 2021
Set type: marker genes of a cell type
Resource: https://descartes.brotmanbaty.org/bbi/human-gene-expression-during-development/

Genes (107):
- PALM3 (paralemmin 3)
- TMEM130 (transmembrane protein 130)
- CHRNA3 (cholinergic receptor nicotinic alpha 3 subunit)
- ANKRD20A4P (ankyrin repeat domain 20 family member A4, pseudogene)
- RAB3C (RAB3C, member RAS oncogene family)
- GAL (galanin and GMAP prepropeptide)
- SEMA4F (ssemaphorin 4F)
- NEFL (neurofilament light chain)
- RAB39B (RAB39B, member RAS oncogene family)
- PRUNE2 (prune homolog 2 with BCH domain)
- EML5 (EMAP like 5)
- DOCK9-DT (DOCK9 divergent transcript)
- RGS4 (regulator of G protein signaling 4)
- FGF14-IT1 (FGF14 intronic transcript 1)
- SLC10A4 (solute carrier family 10 member 4)
- MAB21L2 (mab-21 like 2)
- TMEM255A (transmembrane protein 255A)
- ELAVL2 (ELAV like RNA binding protein 2)
- SYCE1 (synaptonemal complex central element protein 1)
- HRH3 (histamine receptor H3)
- MYT1 (myelin transcription factor 1)
- SLC5A7 (solute carrier family 5 member 7)
- SPOCK3 (SPARC (osteonectin), cwcv and kazal like domains proteoglycan 3)
- CAMK2N2 (calcium/calmodulin dependent protein kinase II inhibitor 2)
- ZCCHC12 (zinc finger CCHC-type containing 12)
- LINC00839 (long independently transcribed non-coding RNA 839)
- VGF (VGF nerve growth factor inducible)
- ADH4 (alcohol dehydrogenase 4 (class II), pi polypeptide)
- CHRM1 (cholinergic receptor muscarinic 1)
- SCG2 (secretogranin II)
- C14orf39 (chromosome 14 open reading frame 39)
- CPEB1 (cytoplasmic polyadenylation element binding protein 1)
- ST8SIA3 (ST8 alpha-N-acetyl-neuraminide alpha-2,8-sialyltransferase 3)
- TMC3 (transmembrane channel like 3)
- SLC18A1 (solute carrier family 18 member A1)
- PRPH (peripherin)
- PHYHIPL (phytanoyl-CoA 2-hydroxylase interacting protein like)
- RAB3B (RAB3B, member RAS oncogene family)
- RN7SL660P (RNA, 7SL, cytoplasmic 660, pseudogene)
- NPM2 (nucleophosmin/nucleoplasmin 2)
- NECAB2 (N-terminal EF-hand calcium binding protein 2)
- PTPRR (protein tyrosine phosphatase receptor type R)
- ISL1 (ISL LIM homeobox 1)
- KCNK3 (potassium two pore domain channel subfamily K member 3)
- PLPP4 (phospholipid phosphatase 4)
- OPRM1 (opioid receptor mu 1)
- LGI3 (leucine rich repeat LGI family member 3)
- FNDC9 (fibronectin type III domain containing 9)
- CA10 (carbonic anhydrase 10 (inactive))
- MAB21L1 (mab-21 like 1)
- KCTD16 (potassium channel tetramerization domain containing 16)
- GRM8 (glutamate metabotropic receptor 8)
- ECEL1 (endothelin converting enzyme like 1)
- CHRNB4 (cholinergic receptor nicotinic beta 4 subunit)
- CNGB1 (cyclic nucleotide gated channel subunit beta 1)
- SLC6A2 (solute carrier family 6 member 2)
- CNTN5 (contactin 5)
- PWRN4 (Prader-Willi region non-protein coding RNA 4)
- LINC00693 (long independently transcribed non-coding RNA 693)
- EYA4 (EYA transcriptional coactivator and phosphatase 4)
- ABCA17P (ATP binding cassette subfamily A member 17, pseudogene)
- GALR1 (galanin receptor 1)
- PHOX2B (paired like homeobox 2B)
- FAM163A (family with sequence similarity 163 member A)
- HCN2 (hyperpolarization activated cyclic nucleotide gated potassium and sodium channel 2)
- ACHE (acetylcholinesterase (Yt blood group))
- RTBDN (retbindin)
- NXPH1 (neurexophilin 1)
- TH (tyrosine hydroxylase)
- GATA3-AS1 (GATA3 antisense RNA 1)
- OTOF (otoferlin)
- LINC02691 (long independently transcribed non-coding RNA 2691)
- PCBP3 (poly(rC) binding protein 3)
- LRRC9 (leucine rich repeat containing 9)
- C14orf132 (chromosome 14 open reading frame 132)
- CHAT (choline O-acetyltransferase)
- FAM167A (family with sequence similarity 167 member A)
- SYT9 (synaptotagmin 9)
- ASTN2 (astrotactin 2)
- RGS9 (regulator of G protein signaling 9)
- PNMA3 (PNMA family member 3)
- STAC (SH3 and cysteine rich domain)
- PHOX2A (paired like homeobox 2A)
- GNG4 (G protein subunit gamma 4)
- SLC7A14 (solute carrier family 7 member 14)
- CHGB (chromogranin B)
- NPY2R (neuropeptide Y receptor Y2)
- LINC01561 (long independently transcribed non-coding RNA 1561)
- DBH (dopamine beta-hydroxylase)
- KCNH1 (potassium voltage-gated channel subfamily H member 1)
- DDC (dopa decarboxylase)
- NEFH (neurofilament heavy chain)
- TLX2 (T cell leukemia homeobox 2)
- SLC18A3 (solute carrier family 18 member A3)
- CHRNA7 (cholinergic receptor nicotinic alpha 7 subunit)
- DIRAS2 (DIRAS family GTPase 2)
- PKP1 (plakophilin 1)
- PIANP (PILR alpha associated neural protein)
- HTR3A (5-hydroxytryptamine receptor 3A)
- KCNK12 (potassium two pore domain channel subfamily K member 12)
- ELAVL4 (ELAV like RNA binding protein 4)
- GPR62 (G protein-coupled receptor 62)
- FST (follistatin)
- CKMT1A (creatine kinase, mitochondrial 1A)
- PIRT (phosphoinositide interacting regulator of transient receptor potential channels)
- TMEM132E (transmembrane protein 132E)
- SST (somatostatin)

Gene set: Visceral neurons in Heart
